Organism: Saccharomyces cerevisiae S288C
Source: Gene Ontology annotations
Aspect: cellular component
Evidence codes: IBA biological aspect of ancestor

Genes annotated directly (2):
- MYO1: is active in, IBA
- ZIP1 (Zip1p): is active in, IBA

GO term: myosin filament
A supramolecular fiber containing myosin heavy chains, plus associated light chains and other proteins, in which the myosin heavy chains are arranged into a filament.
Identifier: GO:0032982
Parent terms: is a supramolecular fiber
